Organism: Homo sapiens
Source: DisGeNET, all sources
Class: Disease or Syndrome

Score 0.3 or more (5):
XPR1, EHHADH, GPX3, SLC2A2, SLC34A1

Score 0.1 to 0.3 (2):
LRP2, CTNS

Score below 0.1, mostly text-mined (19):
- HNF4A (hepatocyte nuclear factor 4 alpha)
- OCRL (OCRL inositol polyphosphate-5-phosphatase)
- BCS1L (BCS1 ubiquinol-cytochrome c reductase complex chaperone)
- CLCN5 (Cl-/H+ antiporter 5)
- ABCC2 (ATP binding cassette subfamily C member 2)
- CYP51A1 (cytochrome P450 family 51 subfamily A member 1)
- FANCA (FA complementation group A)
- HSPA4 (heat shock protein family A (Hsp70) member 4)
- IGF2R (insulin like growth factor 2 receptor)
- NAGLU (N-acetyl-alpha-glucosaminidase)
- SCN7A (sodium voltage-gated channel alpha subunit 7)
- VNN2 (vanin 2)
- VNN1 (vanin 1)
- RAPGEF5 (Rap guanine nucleotide exchange factor 5)
- ABCC4 (ATP binding cassette subfamily C member 4 (PEL blood group))
- NBAS (NBAS subunit of NRZ tethering complex)
- FANCI (FA complementation group I)
- BRIP1 (BRCA1 interacting DNA helicase 1)
- NDUFAF6 (NADH:ubiquinone oxidoreductase complex assembly factor 6)

Disease: Fanconi Syndrome
UMLS: C0015624
